Organism: Homo sapiens
Source: DSigDB
Evidence: ChEMBL activity

Targets (8):
- CYP3A4 (cytochrome P450 family 3 subfamily A member 4): Potency 19952.6 nM
- CSNK2B (casein kinase 2 beta)
- CSNK2A1 (casein kinase 2 alpha 1)
- NFE2L2 (NFE2 like bZIP transcription factor 2): Potency 16360.1 nM
- ATAD5 (ATPase family AAA domain containing 5): Potency 1457.5 nM
- NFKB1 (nuclear factor kappa B subunit 1): Potency 501.2 nM
- CSNK2A2 (casein kinase 2 alpha 2)
- THPO (thrombopoietin): Potency 1258.9 nM

Compound: DMAT
